Kinase: TXK (TXK tyrosine kinase)
Species: Homo sapiens
Database: KEA3, HIPPIE library
Content: binding partners from HIPPIE

Interacting proteins (16):
CCR5 CLNK CTLA4 ERBB2 ERBB3 FYN KIT LCP2 MET NELFCD PIK3CA PIK3R1 PIK3R3 SH2D2A SRC TXK
